Kinase: CHUK (component of inhibitor of nuclear factor kappa B kinase complex)
Species: Homo sapiens
Database: KEA3, PhosD.All library
Content: substrates predicted by PhosD

Predicted substrates (776):
ABL1, ACIN1, ACVR1, ACVR1B, ADNP2, AEBP2, AHR, AIRE, AKAP8, AKT1, AKT2, ALX1, ALYREF, AMFR, ANKRD10, ANKRD11, ANKRD13A, ANKRD40, ANKRD46, AP1B1, AP3D1, AP4E1, APAF1, APC, APC2,
API5, ARID1A, ARID1B, ARMC1, ARMC8, ARNT, ARNT2, ARRB1, ARRB2, ASAP1, ASAP2, ASB3, ASB6, ATAD2, ATF2, ATM, ATXN7, AURKA, AXL, BARD1, BAZ1A, BAZ2B, BCL10, BCL3, BCL6,
BIRC2, BIRC3, BMAL1, BMI1, BOC, BRAP, BRCA1, BRD2, BRD3, BRD4, BRPF3, BTAF1, BTK, BZW2, CALCOCO1, CALCOCO2, CAMK1, CAMK4, CAND1, CARD11, CARD8, CASD1, CASK, CASP2, CASP8,
CASP8AP2, CBL, CBLC, CCNA1, CCNA2, CCND1, CCNE1, CCNJ, CCNK, CCNT2, CCNY, CD47, CD7, CD79B, CD8B, CDK1, CDK12, CDK2, CDK4, CDK5R1, CDK6, CDK8, CDK9, CDKN2A, CDON,
CEBPZ, CELF1, CELF2, CFLAR, CHD4, CHEK1, CHEK2, CHFR, CHUK, CIRBP, CIT, CLASP1, CLTC, CNOT4, CNOT9, CNTN2, COP1, COPG2, CPSF6, CREBBP, CRLF3, CRX, CSF2RA, CSF2RB, CSK,
CSNK1A1, CSNK1D, CSNK1E, CSNK1G1, CSNK1G3, CSNK2A1, CSNK2A2, CTIF, CTNNB1, CTNND1, CTNND2, CUL7, CUX1, CXADR, DAG1, DAXX, DAZAP1, DDR2, DEK, DLG5, DMTF1, DNMT3B, DPF1, DPF2, DPF3,
DTX3, DTX3L, DYRK1A, DYRK1B, DZANK1, EBF1, EEF2K, EFR3A, EGFR, EGR1, EHMT1, EHMT2, EIF2AK2, EIF2AK3, EIF3B, EIF4B, ELAVL1, EP300, EP400, EPAS1, EPHA2, EPHB4, ERBB2, EWSR1, EZH2,
F11R, F3, FANCL, FAS, FBXO30, FEM1A, FEM1C, FER, FGD1, FGFR1, FLNA, FLT1, FN1, FNDC3A, FNDC3B, FOXP1, FUS, FYN, G3BP1, G3BP2, GAK, GBE1, GCN1, GFI1, GIT1,
GIT2, GLI3, GLIS2, GPRASP1, GRK2, GRK5, GSK3B, GTF2B, GTF2E1, HCFC1, HCK, HDAC6, HEATR3, HEATR5B, HES1, HES6, HIC1, HIF1A, HIPK2, HLTF, HMGB1, HNF1A, HNF1B, HNRNPA0, HNRNPA1,
HNRNPA2B1, HNRNPC, HNRNPDL, HNRNPF, HNRNPH1, HNRNPL, HNRNPM, HNRNPU, HNRNPUL1, HOXA10, HOXA11, HOXA5, HOXA9, HOXB1, HOXB2, HOXB3, HOXB4, HOXB6, HOXB7, HOXB9, HOXC11, HOXD10, HOXD12, HOXD13, HOXD4,
HTT, IFNAR2, IFNGR1, IFNGR2, IFRD1, IGF1R, IGF2BP1, IGF2BP2, IGF2BP3, IKBKB, IKBKE, IKZF1, IKZF4, ILK, ING1, ING3, ING4, IRAK1, IRF2BPL, IRX1, ISL1, JADE1, JADE3, JAK2, JUP,
KANK1, KANK2, KAT2A, KAT2B, KAT6A, KDM1A, KDM2A, KDM5B, KDR, KLF1, KLF11, KLF13, KLF2, KLF4, KLF5, KLF8, KLF9, KMT2A, KMT2C, KMT2D, KMT2E, KPNA1, KPNA2, KPNA3, KPNA4,
KPNA6, KPNB1, LARP4, LARP4B, LATS2, LCK, LIMK1, LTA4H, LYL1, LYN, MALT1, MAP2K1, MAP2K6, MAP2K7, MAP3K1, MAP3K11, MAP3K12, MAP3K13, MAP3K14, MAP3K2, MAP3K20, MAP3K3, MAP3K4, MAP3K5, MAP3K7,
MAP3K8, MAP4K5, MAPK1, MAPK10, MAPK11, MAPK14, MAPK6, MAPK8, MAPK9, MAPKAPK2, MARCHF2, MARCHF6, MARF1, MARK3, MATR3, MECOM, MEIS1, MEOX2, MET, MEX3C, MEX3D, MGRN1, MID1, MIDEAS, MIER1,
MIS18BP1, MITF, MKNK1, MKNK2, MLLT10, MLLT6, MMS19, MNT, MPZL1, MRTFA, MRTFB, MST1R, MSX1, MTA1, MTA2, MTA3, MTF1, MTF2, MTMR4, MTOR, MTPN, MYB, MYBBP1A, MYBL1, MYBL2,
MYBPH, MYC, MYLK2, MYNN, MYOCD, MYOD1, NCBP1, NCOA1, NCOA2, NCOA3, NCOR1, NCOR2, NEK2, NEK6, NEO1, NEURL1, NEUROG1, NFATC1, NFATC2, NFATC3, NFATC4, NFKB1, NFKB2, NFKBIA, NFKBIB,
NFKBIE, NFKBIZ, NGFR, NKX2-1, NLK, NLRP2, NLRP4, NOD1, NOD2, NONO, NOTCH1, NOTCH3, NPAS2, NSD1, NSD2, NUAK1, NUAK2, NUCLEOLIN, OBI1, ONECUT1, OSTF1, OXSR1, PABPC1, PABPC4, PABPN1,
PAK2, PAN3, PASK, PAX5, PAX8, PBX1, PBX2, PCGF2, PCGF6, PDCD4, PDPK1, PECAM1, PER2, PHF1, PHF10, PHF21A, PHOX2A, PI4K2B, PIAS1, PIAS2, PIAS3, PIAS4, PIM1, PJA2, PKN2,
PKP2, PLAG1, PLAGL1, PLEKHF2, PLK1, PML, POGK, POLR2L, POU1F1, POU2F1, POU2F3, PPARGC1A, PPP1R12A, PPP1R13L, PPP2R1A, PPP2R1B, PPP2R5E, PRDM1, PRKAA1, PRKACA, PRKCA, PRKCB, PRKCD, PRKCE, PRKCI,
PRKCQ, PRKCZ, PRKDC, PROP1, PROX1, PSMD1, PSMD10, PSMD2, PSMD5, PTBP1, PTBP2, PTBP3, PTK2, PTK2B, PTK7, PTPRB, PTPRF, PTPRG, PTPRJ, PTPRK, PTPRM, PTPRO, PTPRU, PTPRZ1, PUM1,
PUM2, PVR, PYCARD, PYGO1, PYGO2, RAVER1, RB1, RBBP6, RBCK1, RBFOX2, RBL1, RBL2, RBM14, RBM15, RBM17, RBM25, RBM33, RBM39, RBM47, RBM4B, RBMX, RBMX2, RBPJ, RBX1, RCOR3,
REL, RELA, RELB, RERE, RFWD3, RICTOR, RIOK1, RIOK2, RIOK3, RIPK1, RIPK2, RNF11, RNF114, RNF115, RNF138, RNF14, RNF141, RNF144B, RNF149, RNF2, RNF212, RNF25, RNF31, RNF41, RNF7,
RNPS1, ROCK1, ROCK2, RPL23A, RPS24, RPS6KA1, RPS6KA2, RPS6KA3, RPS6KA5, RPS6KB1, RPS6KB2, RPTOR, RSF1, RSPRY1, RUNX1, RUNX2, RUNX3, RYK, SAFB, SALL1, SATB1, SATB2, SCAF4, SDAD1, SEMA4D,
SETD1A, SF3A2, SFPQ, SGK1, SHOX2, SIGLEC7, SIK1, SMARCA2, SMARCA4, SMARCA5, SMARCC1, SMARCC2, SMG1, SNRNP70, SP1, SP3, SPEN, SPOP, SQSTM1, SRC, SREBF1, SREBF2, SREK1, SRPK1, SRPK2,
SRSF1, SRSF6, SRSF8, SRSF9, SSB, STAT1, STAT2, STAT3, STAT4, STAT5A, STAT6, STK24, STK26, STK35, STK38, STK39, STK4, STRADB, STUB1, SUZ12, TAF1, TAF2, TAPBP, TARDBP, TAX1BP1,
TBK1, TBP, TBX21, TBX3, TCF12, TCF3, TCF4, TERF1, TFAP4, TGFBR1, TGFBR2, TGIF1, TGIF2, TGM2, TLK1, TLK2, TMEM63B, TNFRSF1A, TNFRSF21, TNIK, TNPO1, TNPO2, TNPO3, TNRC6B, TP53,
TP53BP2, TP53RK, TP63, TP73, TRA2A, TRAF1, TRAF2, TRAF3, TRAF4, TRAF6, TRERF1, TRIB1, TRIB3, TRIM2, TRIM21, TRIM27, TRIM28, TRIM33, TRIM37, TRIM38, TRIM40, TRIM45, TRIM55, TRIM63, TRIM65,
TRIM8, TRPC1, TRRAP, TSC2, TTI1, TTI2, TWIST1, TXNIP, U2AF1L4, UBE4A, UBE4B, UBQLN1, UBQLN2, UHMK1, UHRF1, UHRF2, ULK1, UNC5CL, UPF2, USF1, USF2, USP3, USP33, USP7, USP9X,
VCAM1, VEZF1, WAPL, WDFY1, WT1, XIAP, XPO1, XPO4, XRCC6, YES1, YOD1, YY1, ZBTB14, ZBTB16, ZBTB17, ZBTB18, ZBTB2, ZBTB20, ZBTB3, ZBTB33, ZBTB41, ZBTB43, ZBTB46, ZBTB6, ZBTB7A,
ZBTB7B, ZBTB9, ZCRB1, ZDHHC17, ZEB2, ZFHX3, ZFP91, ZFR, ZFYVE9, ZHX1, ZIC2, ZMAT3, ZMIZ2, ZMYND11, ZNF148, ZNF200, ZNF212, ZNF217, ZNF234, ZNF264, ZNF281, ZNF362, ZNF395, ZNF426, ZNF512B,
ZNF521, ZNF528, ZNF529, ZNF532, ZNF543, ZNF554, ZNF556, ZNF561, ZNF562, ZNF573, ZNF623, ZNF638, ZNF639, ZNF664, ZNF668, ZNF696, ZNF714, ZNF746, ZNF76, ZNF77, ZNF770, ZNF800, ZNF91, ZNRF2, ZXDB,
ZYG11B
